Organism: Saccharomyces cerevisiae S288C
Source: Alliance of Genome Resources disease annotations
Evidence codes: IEA electronic annotation

Associated genes (3):
- FOL2 (GTP cyclohydrolase I): marker via orthology, IEA based on Gch1 (Rno)
- CAR1 (arginase): marker via orthology, IEA based on Arg1 (Rno)
- SOD2 (superoxide dismutase SOD2): implicated via orthology, IEA based on Sod2 (Rno)

Further genes annotated to more specific terms (259):
AAH1 ABF2 ACT1 ADE6 AGE1 AIM14 ALD2 ALD3 ALD4 ALD5 ALD6 ALY1 ALY2 ANB1 AQY3 ARC35 ARP1 ARP2 ARP3 ATP1 ATP16 BCK1 BDF1 BDF2 BRF1
BUB1 BUD2 BUD32 CCC2 CDC10 CDC14 CDC15 CDC21 CDC42 CDC73 CGI121 CIN8 CKI1 CLD1 COX2 CRM1 CSR2 CTA1 CTS2 CTT1 CYC8 CYS3 CYS4 DBP1 DED1
DIB1 DIT2 DNL4 DUN1 ECM18 ECM21 EFT1 EFT2 EKI1 EMC1 EMC3 ERS1 EUG1 FAB1 FKH1 FPS1 FRE5 FRE8 FRQ1 FUS3 GAT1 GBP2 GCN2 GIS1 GLR1
GLT1 GPA1 GPA2 GPX1 GPX2 GSH1 GTT2 GZF3 HEM15 HMX1 HNT2 HOG1 HOS1 HOS2 HRR25 HSC82 HSF1 HSP60 HSP82 HXK1 HXK2 HYP2 HYR1 ICT1 IPL1
IRA1 IRA2 JHD2 KAE1 KAR2 KEL1 KEL2 KEX2 KIP3 KSS1 LDB19 LST7 MAD3 MCD1 MCM6 MDM35 MEC1 MET12 MET13 MGT1 MHT1 MLC2 MLH1 MLH2 MLH3
MNL1 MPC1 MPC2 MRE11 MRK1 MRL1 MSG5 MSH2 MSH3 MSH6 MSN5 MUP1 MYO1 MYO2 MYO4 NAP1 NDC80 NGK1 NMA111 NOB1 NOP13 NPL3 NTG1 NTG2 NUF2
NUP133 NUP53 NUP84 OSH2 PBS2 PCC1 PDI1 PHO8 PLC1 PMS1 POL2 POL3 PRE3 PRO2 PTP1 PTP3 RAD1 RAD10 RAD26 RAD3 RAD51 RAD52 RAS1 RAS2 RDH54
RGS2 RHO1 RIM11 RIM8 RIO1 RLI1 RNR2 RNR4 RNY1 ROD1 ROG3 ROX1 RPD3 RPH1 RPL40A RPL40B RPS0A RPS0B RSC1 RSC2 RSC8 SAC6 SAH1 SAR1 SCH9
SDP1 SET2 SFH1 SKO1 SMC2 SMF1 SMF2 SMF3 SMX3 SNF1 SNF5 SOD1 SSA1 SSA2 SSA3 SSA4 SSE1 SSE2 SSL2 SSO1 SSO2 STE6 STE7 STT4 SUA5
SWH1 SWI3 SWT21 TEL1 TEP1 TOR1 TOR2 TRE1 TRM82 TSA1 TSA2 TSC11 UBR1 UBR2 URA2 URA7 URA8 UTP23 VMS1 VPS30 VPS73 VVS1 YJL163C YKU80 YME1
YOL075C YOR1 YPK3 YPR003C YPT1 YPT31 YPT32 YVC1 ZWF1

Disease: intestinal disease
A gastrointestinal system disease that is located in the intestine.
Identifier: DOID:5295
Synonyms: intestinal diseases
Parent terms: is a gastrointestinal system disease
Child terms with annotated genes: inflammatory bowel disease (42); sitosterolemia (1); intestinal atresia (2); rectal disease (189); cecal disease (1); duodenum disease (14); colonic disease (205); Cronkhite-Canada syndrome (7); intestinal obstruction (20); Intestinal Neoplasms (177); Enterocolitis (1); Malabsorption Syndromes (18)
